# immunoglobulin complex, circulating

Organism: Mus musculus
Source: Gene Ontology annotations
Aspect: cellular component
Evidence codes: IBA biological aspect of ancestor; IDA direct assay; IEA electronic annotation

An immunoglobulin complex that is secreted into extracellular space and found in mucosal areas or other tissues or circulating in the blood or lymph. In its canonical form, a circulating immunoglobulin complex is composed of two identical heavy chains and two identical light chains, held together by disulfide bonds. Some forms of are polymers of the basic structure and contain additional components such as J-chain and the secretory component.

Genes annotated directly (9):
- Igha (immunoglobulin heavy constant alpha): part of, IDA PMID:11057672; IDA PMID:12867038; IDA (part of serum) PMID:14988498; IDA PMID:16492738; 6 more
- Ighe (Immunoglobulin heavy constant epsilon): part of, IDA (part of serum) PMID:16275384; IDA PMID:6952213; IDA PMID:8041705; IDA PMID:8047141; 3 more
- Ighg (Immunoglobulin heavy chain (gamma polypeptide)): part of, IBA; IEA
- Ighg1 (immunoglobulin heavy constant gamma 1 (G1m marker)): part of, IDA PMID:10704460; IDA PMID:11057672; IDA PMID:11714799; IDA PMID:11911823; 19 more
- Ighg2a (immunoglobulin heavy constant gamma 2A): part of, IDA PMID:11911823; IDA PMID:12882831; IDA (part of serum) PMID:16275384; IDA PMID:16492738; 6 more
- Ighg2b (immunoglobulin heavy constant gamma 2B): part of, IDA PMID:10704460; IDA PMID:11057672; IDA PMID:12867038; IDA PMID:12882831; 10 more
- Ighg2c (immunoglobulin heavy constant gamma 2C): part of, IDA PMID:11057672; IDA PMID:11911824; IDA PMID:12882831; IDA (part of serum) PMID:16275384; 3 more
- Ighg3 (Immunoglobulin heavy constant gamma 3): part of, IDA PMID:10704460; IDA PMID:11057672; IDA PMID:11911823; IDA PMID:12867038; 6 more
- Ighm (immunoglobulin heavy constant mu): part of, IDA PMID:10704460; IDA PMID:11057672; IDA PMID:12867038; IDA PMID:12882831; 9 more

Further genes annotated to more specific terms (12):
- Igkv3-7 (immunoglobulin kappa variable 3-7)
- Igkv3-1 (immunoglobulin kappa variable 3-1)
- Igkv3-4 (immunoglobulin kappa variable 3-4)
- Igkv3-2 (immunoglobulin kappa variable 3-2)
- Igkv3-10 (immunoglobulin kappa variable 3-10)
- Igkv3-5 (immunoglobulin kappa chain variable 3-5)
- Igkv18-36 (immunoglobulin kappa chain variable 18-36)
- Jchain (immunoglobulin joining chain)
- Igkv3-12 (immunoglobulin kappa variable 3-12)
- Pigr (polymeric immunoglobulin receptor)
- Igkv3-9 (immunoglobulin kappa variable 3-9)
- Igkv3-3 (immunoglobulin kappa variable 3-3)

Identifier: GO:0042571
Synonyms: antibody
Parent terms: is a immunoglobulin complex; is a extracellular protein-containing complex
Child terms with annotated genes: IgA immunoglobulin complex, circulating (13); IgM immunoglobulin complex, circulating (12)
